# eukaryotic initiation factor eIF2 binding

Organism: Schizosaccharomyces pombe
Source: Gene Ontology annotations
Aspect: molecular function
Evidence codes: IBA biological aspect of ancestor

Binding to eukaryotic initiation factor eIF2, a protein complex involved in the initiation of ribosome-mediated translation.

Genes annotated directly (1):
- tif5 (translation initiation factor Tif5): enables, IBA

Identifier: GO:0071074
Parent terms: is a translation initiation factor binding
